Compound: Ala-Pro-Glu
Species: Homo sapiens
Database: Probes & Drugs

Targets (7):
- GRIN2A (glutamate ionotropic receptor NMDA type subunit 2A): biochemical pActivity 5.58
- GRIN3A (glutamate ionotropic receptor NMDA type subunit 3A): biochemical pActivity 5.58
- GRIN2C (glutamate ionotropic receptor NMDA type subunit 2C): biochemical pActivity 5.58
- GRIN2B (glutamate ionotropic receptor NMDA type subunit 2B): biochemical pActivity 5.58
- GRIN2D (glutamate ionotropic receptor NMDA type subunit 2D): biochemical pActivity 5.58
- GRIN1 (glutamate ionotropic receptor NMDA type subunit 1): biochemical pActivity 5.58
- GRIN3B (glutamate ionotropic receptor NMDA type subunit 3B): biochemical pActivity 5.58
